# cleavage furrow defective early emb WBPhenotype:0001129

Organism: Caenorhabditis elegans
Source: WormEnrichr library Phenotypes WormBase 2018
Set type: genes associated with a phenotype

Genes (31):
- car-1 (Protein LSM14 homolog car-1)
- Y39G10AR.9 (WD_REPEATS_REGION domain-containing protein)
- pfn-1 (Profilin-1)
- wsp-1 (CRIB domain-containing protein)
- acs-1 (Medium-chain acyl-CoA ligase ACSF2, mitochondrial)
- zyg-8 (Serine/threonine-protein kinase zyg-8)
- icp-1 (Inner centromere protein ARK-binding domain-containing protein)
- cyk-1 (WAPL domain-containing protein)
- rho-1 (Ras-like GTP-binding protein rhoA)
- arx-2 (Actin-related protein 2)
- mig-2 (Ras-related C3 botulinum toxin substrate 1;Signal recognition particle protein)
- unc-45 (UNC-45/Cro1/She4 central domain-containing protein)
- cdc-25.1 (M-phase inducer phosphatase cdc-25.1)
- zyg-9 (Zygote defective protein 9)
- zen-4 (Kinesin-like protein)
- ubc-12 (NEDD8-conjugating enzyme ubc-12)
- nud-1 (Nuclear migration protein nudC)
- ced-10 (Ras-related protein ced-10)
- wve-1 (WH2 domain-containing protein;Wiskott-Aldrich syndrome protein family member)
- rac-2 (Ras-related protein rac-2)
- ani-2 (Anillin-like protein 2)
- cdc-42 (Cell division control protein 42 homolog)
- 21ur-15248 (ncRNA)
- ect-2 (Protein ECT2)
- ani-1 (Anillin-like protein 1)
- K06A5.2 (DUF389 domain membrane protein)
- M03D4.4 (C2H2-type domain-containing protein)
- gna-2 (glucosamine-phosphate N-acetyltransferase)
- cyk-4 (Rac GTPase-activating protein 1)
- rac-3 (pseudo)
- ego-1 (RNA-directed RNA polymerase)
